Compound: 4-NITROANILINE
Species: Homo sapiens
Database: DSigDB
Evidence: PubChem bioassay activity

Targets (3):
- PPARG (peroxisome proliferator activated receptor gamma)
- ESR1 (estrogen receptor 1): Potency 6.9175 uM; Ratio Potency (uM) 12.6589 uM
- AR (androgen receptor): Potency 43.6412 uM
